BL6322 (SFN)
Homo sapiens, Harmonizome dataset NURSA Protein Complexes

Set type: protein complex
Association: protein-protein complex associations by identification of protein in complex recovered using IP-MS
Measurement: protein complex by immuno-precipitation followed by mass spectrometry

Genes (178):
GGA1, CCT3, CCP110, IRS2, PRDX6, RPLP0, MAP7, CCT4, CNOT3, PLA2G3, ANKHD1-EIF4EBP3, MARS1, EIF4G3, KIF14, CLASP2, SYNCRIP, EIF4G1, PCMT1, HNRNPU, HNRNPK, MED13L, TRIP13, ATXN10, GIGYF2, IARS1,
SPART, SERBP1, RFC4, ZBTB4, NDUFB10, PARP4, CNOT2, ACTG1, TTK, LARS1, TANC1, TUBB6, HSP90AA1, LDLRAP1, SPEG, PABPC1, TUBA1C, DDX3Y, PDCD10, SFN, LNPK, HSPA5, HSPA8, TRIP11, TJP1,
AHNAK, DNMBP, HSPA6, CNOT9, LOC100130283, GET3, G3BP1, PICALM, IQGAP1, FDFT1, PHGDH, PRDX1, SPACA7, SCYL2, PPFIBP1, RIN1, DCD, DSP, CEP170, EML6, CKAP5, EEF1A2, CCT8, PLOD3, CCT2,
HSPB1, CAPRIN1, DIAPH3, POP1, GAPVD1, DNAJC5B, ARHGEF2, CNOT10, CSE1L, NDRG1, ANXA2, CMIP, LRRC40, PCBP2, EPRS1, MAP4, CLTC, HSPD1, CNOT1, KCNQ3, TUBB4B, DNM2, TRIM21, EEF1A1, DDX5,
HSPA1L, ARID1B, PRRC2C, TUBB, DDIT4, CNOT12, EIF4A2, SPTBN5, PCBP1, HSP90B1, SH3TC1, PLIN3, TUBA1A, NUP214, NDEL1, CLASP1, PCMTD1, CNOT11, DDX19A, CCT6A, PDXDC1, EIF2S1, PLK2, SEPTIN2, DDB1,
KIF11, DSG1, SUV39H1, CNOT7, C2CD2L, WNK1, XPO1, PFKP, YWHAG, HRNR, RRM2, SEPTIN9, INF2, SPAG5, HLTF, CSTF3, MBD4, MAGED2, TUBA1B, DDX3X, ABCA7, HSP90AB1, MSH6, HSPA2, DNAJC4,
ZNF598, ACTBL2, PATL1, EEF1G, TUBA3E, DNAH1, PLOD2, VIM, NIPBL, HSPA1B, YWHAE, PLIN2, PUM1, RACGAP1, UBAP2L, FLJ38576, PUM2, HDLBP, PPP2R3B, ACTG2, GCN1, PLOD1, SPTBN1, TUBB2A, ACTB,
VWA8, SEC16A, EIF2AK2
